Compounds and their targets, Probes & Drugs
Organism: Homo sapiens
Each line gives the genes, then the name.

LASB (biochemical pActivity 4.41) -> Aurothioglycanide
LASB (biochemical pActivity 4.79) -> [3-Fluor-phenyl]-acethydroxamsaeure
LASR (biochemical pActivity 6.82); PHZR (biochemical pActivity 7.96) -> N-3-oxo-octanoyl-L-Homoserine lactone
LASR (biochemical pActivity 7.4); PHZR (biochemical pActivity 8.3); PVDQ (substrate; covalent) -> N-dodecanoyl-L-Homoserine lactone
LASR (biochemical pActivity 7.82) -> N-3-oxo-decanoyl-L-Homoserine lactone
LATS1 (biochemical pActivity 7.66); LATS2 (biochemical pActivity 8.22) -> Lats-IN-1
LATS1 (biochemical pActivity 8.7); LATS2 (biochemical pActivity 8.4) -> LATS-IN-2
LATS1 (inhibitor); LATS2 (inhibitor) -> NIBR-LTSi
LATS1 (inhibitor; biochemical pActivity 9.15); LATS2 (cellular pActivity 6.0) -> example 320 [WO2018198077A2]
LATS2 (binding agent, inhibitor; biochemical pActivity 7.92); LATS1 (binding agent, inhibitor; biochemical pActivity 7.48) -> Lpi-1
LATS2 (biochemical pActivity 9.28); LATS1 (biochemical pActivity 9.12) -> VT02956
LATS2 (inhibitor; biochemical pActivity 9.7); LATS1 (inhibitor; biochemical pActivity 9.7) -> TRULI
LCAE7 (inhibitor; covalent) -> PD193172
LCAE7 (inhibitor; covalent) -> PD193238
LCAE7 (inhibitor; covalent) -> PD193239
LCAE7 (inhibitor; covalent) -> PD194954
LCAE7 (inhibitor; covalent) -> PD194955
LCAE7 (inhibitor; covalent) -> PD194956
LCK (biochemical pActivity 4.6) -> ICX5609168
LCK (biochemical pActivity 4.82; cellular pActivity 4.82) -> PD242210
LCK (biochemical pActivity 5.0); ADK (inhibitor; biochemical pActivity 5.89) -> RO0324381-000
LCK (biochemical pActivity 5.0); MAPK14 (biochemical pActivity 8.77); MAP2K1 (biochemical pActivity 6.7) -> PD082365
LCK (biochemical pActivity 5.07); MTHFD1 (inhibitor; biochemical pActivity 5.74) -> RO0325851-000
LCK (biochemical pActivity 5.11); KIT (biochemical pActivity 7.66; cellular pActivity 7.8) -> AMG-25
LCK (biochemical pActivity 5.26) -> PD242004
LCK (biochemical pActivity 5.32); MAPK14 (biochemical pActivity 8.35) -> PD083640
LCK (biochemical pActivity 5.3; cellular pActivity 5.5) -> PD241406
LCK (biochemical pActivity 5.72) -> RO0324476-000
LCK (biochemical pActivity 5.82); JAK2 (biochemical pActivity 8.88; cellular pActivity 8.88); JAK3 (biochemical pActivity 8.24; cellular pActivity 8.33) -> JAK3-IN-7
LCK (biochemical pActivity 5.82); PIM2 (inhibitor; biochemical pActivity 5.75); JAK2 (inhibitor; biochemical pActivity 6.15) -> RO0324253-000
LCK (biochemical pActivity 5.92); MERTK (inhibitor; biochemical pActivity 5.91) -> RO0324438-000
LCK (biochemical pActivity 6.0); EGFR (biochemical pActivity 5.48) -> PD011487
LCK (biochemical pActivity 6.13) -> PD243257
LCK (biochemical pActivity 6.3) -> ICX5609167
LCK (biochemical pActivity 6.34); ITK (biochemical pActivity 10.05; cellular pActivity 8.4) -> PD128634
LCK (biochemical pActivity 6.42); MAPK14 (biochemical pActivity 8.42) -> PD083123
LCK (biochemical pActivity 6.47); AURKA (biochemical pActivity 6.34); ITK (inhibitor; biochemical pActivity 9.15; cellular pActivity 7.3) -> GNE-9822
LCK (biochemical pActivity 6.54); FYN (biochemical pActivity 6.62); HSD17B10 (biochemical pActivity 4.4) -> N-(4-Nitrobenzoyl)glycine
LCK (biochemical pActivity 6.58); CSK (biochemical pActivity 8.4); ZAP70 (cellular pActivity 7.39) -> CSK-IN-1
LCK (biochemical pActivity 6.66) -> PD005212
